Organism: Homo sapiens
Source: Harmonizome dataset TISSUES Text-mining Tissue Protein Expression Evidence Scores
Set type: tissue
Association: protein-tissue associations from automated text-mining of biomedical literature
Measurement: association by text-mining

Genes (26):
- FOXB1 (forkhead box B1)
- PEG3 (paternally expressed 3)
- CA14 (carbonic anhydrase 14)
- ANOS1 (anosmin 1)
- LRRK2 (leucine rich repeat kinase 2)
- COLQ (collagen like tail subunit of asymmetric acetylcholinesterase)
- GYPC (glycophorin C (Gerbich blood group))
- PRLR (prolactin receptor)
- FOSB (FosB proto-oncogene, AP-1 transcription factor subunit)
- MCM8 (minichromosome maintenance 8 homologous recombination repair factor)
- GNRH1 (gonadotropin releasing hormone 1)
- HSD11B2 (hydroxysteroid 11-beta dehydrogenase 2)
- OXTR (oxytocin receptor)
- IAPP (islet amyloid polypeptide)
- MOG (myelin oligodendrocyte glycoprotein)
- APOE (apolipoprotein E)
- F2 (coagulation factor II, thrombin)
- GRIA1 (glutamate ionotropic receptor AMPA type subunit 1)
- CXCR3 (C-X-C motif chemokine receptor 3)
- NTF3 (neurotrophin 3)
- HK1 (hexokinase 1)
- MAPK14 (mitogen-activated protein kinase 14)
- DBH (dopamine beta-hydroxylase)
- FOS (Fos proto-oncogene, AP-1 transcription factor subunit)
- CYP2B6 (cytochrome P450 family 2 subfamily B member 6)
- ESR2 (estrogen receptor 2)

Gene set: rhinencephalon
The olfactory region of the brain, located in the cerebrum. (BRENDA Tissue and Enzyme Source Ontology, BTO_0002785)
